microRNA set: SLC5A2
Species: Homo sapiens
Database: miEAA, NPInter mature

microRNAs (3):
- hsa-miR-296-3p
- hsa-miR-485-3p
- hsa-miR-6884-5p
